IRAK4 (interleukin 1 receptor associated kinase 4)
Homo sapiens, KEA3, HIPPIE library

Content: binding partners from HIPPIE

Interacting proteins (38):
AAVS1, AGER, ARNT, H1-1, H1-2, H1-3, H1-4, H1-5, H1-6, HSP90AA1, IKBKG, IL1R1, IL1RAP, IL33R, IRAK1, IRAK2, IRAK3, IRAK4, KIF11, MBP, MYD88, NFKB1, NFKBIA, NGFR, PELI1,
PELI2, PELI3, PPP2CA, PPP2CB, PPP2R1A, SASH1, TBPL1, TICAM2, TIRAP, TLR4, TNFRSF13B, TRAF6, VSIG8
